# Committed opc, Corpus callosum

Organism: Mus musculus
Source: singleCellBase
Tissue: Corpus callosum

Markers, PMID 33203872 (5):
Ca2, Ptgds, Il33, Serpine2, Ptprz1

Papers: Distinct oligodendrocyte populations have spatial preference and different responses to spinal cord injury
